# adenylate cyclase-activating serotonin receptor signaling pathway

Organism: Sus scrofa
Source: Gene Ontology annotations
Aspect: biological process
Evidence codes: IEA electronic annotation; ISS sequence or structural similarity

An adenylate cyclase-activating G protein-coupled receptor signaling pathway initiated by serotonin binding to its receptor, and ending with the regulation of a downstream cellular process.

Genes annotated directly (3):
- ADCY6 (adenylate cyclase 6): involved in, IEA
- HTR4 (5-hydroxytryptamine receptor 4): involved in, ISS
- HTR7 (5-hydroxytryptamine receptor 7): involved in, IEA

Identifier: GO:0007192
Synonyms: serotonin receptor, adenylyl cyclase activating pathway
Parent terms: is a adenylate cyclase-activating G protein-coupled receptor signaling pathway; is a serotonin receptor signaling pathway
